Transcription factor: OSR1 (odd-skipped related transcription factor 1)
Species: Homo sapiens
Database: ChEA3 tissue library, osteoblast
Content: genes co-expressed with the factor in samples of this tissue

Co-expressed genes (299):
GLDN, CYP19A1, CP, RASL12, WNT2, SERINC2, TRANK1, PLEKHA6, RP11-44N12.4, FBLN2, TDRD10, C1RL, MTATP6P13, CLUHP1, CTD-2230M5.3, DEFB129, KRTAP13-6P, MED15P4, NDUFA5P8, RP11-715L17.1, RPL7AP12, TIMM17BP1, TRIM51DP, TWIST2, CLU,
CD1D, CYP24A1, APOD, ZNF519P3, KRT38, C3, ALDH1A1, RAB3D, PITX1, CFB, RARRES2, RP11-78F17.3, PDZK1IP1, SLC39A8, RP1-4G17.5, ALDH3B1, EPHB6, ADCY3, CYP7B1, C10orf105, AC114755.3, KCNIP2, TNFSF14, OR10Q1, CXCL12,
F10, PRIMA1, SIM1, KRTAP10-9, CD248, BRINP2, SERPING1, FOXF2, TTTY25P, TCIM, MASP1, RP11-104C4.4, ADH1B, MEIS1, FOXF1, ADAM33, ORM1, IRAK3, TNFAIP2, RASL11A, OSR2, NYNRIN, C1R, POU2AF3, SULT1C2,
PTK2B, SECTM1, HPSE2, SAA2, PZP2P, LGALS9, SHOX2, TNFSF13B, RIPOR3, RP11-887P2.3, POM121L9P, RECK, OLFM4, IGBP1P5, ADH1A, STEAP2, RARRES1, GPR153, GRK5, EDNRB, EEPD1, SOCS1, SOD3, KCNS2, HCG4P11,
SLC10A6, ADM, LINC02572, FTLP5, AC009963.6, JAK3, C1S, CRABP1, RP11-14J7.7, SAA3P, UGT1A3, ZFP36, CFAP126, HLA-H, TMEM140, S1PR3, ACVRL1, SNCAIP, GPRC5B, BHLHE22, STRA6, SHC3, YPEL4, CSPG4P3Y, CSPG4P4Y,
CLDN23, SOD2, SYPL2, ANO4, PIK3R1, CHRM2, PGM5, ADGRD1, OTULINL, STOM, BMP4, FAM20C, NFATC4, RBMS1P1, PRSS59P, CEMIP, PKD1L2, POM121L7P, TBX5, ECE1, COL16A1, CLIC6, CBX7, TGFBR3, TWIST1,
TBX4, POR, DPT, MTHFR, RP11-702C7.2, SNX19P2, CLDN7, MAP3K12, LIPK, EIF4A2P3, FBLN1, SAA2-SAA4, CPXM2, OAF, DAB1, EPHX2, CD79B, GGTLC2, RGCC, HSD11B1, PSMD10P3, GSTM5, GRAMD4, ERMP1, CICP1,
SLC40A1, CYP27A1, FRAS1, LIPM, PGAM2, FAM167B, GRIA1, CH25H, NDN, KCNJ2, CIMAP1B, CAPN3, POM121L1P, OR4D8P, SLC25A5P9, OR7E4P, LDB1, MAB21L1, APCDD1, LY75-CD302, CHRDL1, DENND2D, C4A, TBKBP1, CEBPD,
TLE1, UNC93B2, TSHZ1, GJD3, UNC93B5, ANKRD33B, ARAP1, MRGPRE, KANK1, IRX1, IFITM9P, LRP1B, AVIL, AKR1B1P2, CRTC1, C1QTNF1, TTC7A, PISD, SALL1, REXO1L2P, SLC16A5, MBL3P, GDPD5, IRS2, RP11-54F2.1,
CSF1, ABCF2P2, AC012493.1, AKR1B1P8, CTB-186H2.2, CTC-550M4.1, CTD-2275D10.2, CTD-2335L22.6, DNAJA1P1, EI24P3, GCNT1P2, IGHV3-35, IQCF5, KIR2DS1, OR2AP1, OR5BB1P, OR5W1P, POLR3KP1, MRM3P1, RP11-1360M22.10, RP11-142I2.1, RP11-294C11.1, RP11-341A11.3, RP11-441G8.1, RP11-598D12.5,
RP11-630D6.1, RP11-646J21.7, RP11-726G23.10, RP11-726G23.3, RP11-89K18.1, RP11-959F10.4, RP13-347D8.1, RP5-862K6.4, RPA2P3, RPL34P17, RPS20P5, RPSAP35, SLC20A1P2, TSPY17P, UNC93B8, VN1R104P, Z84721.4, AC010141.4, TMT1A, BCRP4, DGAT2, CLLU1-AS1, ENPP7P13, KRT8P28, RP11-561C5.7,
RPL35AP33, THNSL2, HCG4P7, DDX11L8, RP11-396M11.1, ISL2, LMTK3, AC007395.4, FAM47A, GM2AP2, OR6S1, PRDX2P2, RP11-118D22.3, ACKR4, OR13C2, MBL1P, CNNM1, CD14, TMEM25, SFRP1, DMKN, SIX5, PTPRU, GGT7
